microRNA set: positive regulation of blood pressure (GO:0045777)
Species: Mus musculus
Database: miEAA, GO Annotations indirect mature

microRNAs (62):
mmu-let-7b-5p, mmu-miR-10a-5p, mmu-miR-10b-5p, mmu-miR-1187, mmu-miR-1192, mmu-miR-1199-5p, mmu-miR-124-3p, mmu-miR-1264-3p, mmu-miR-137-3p, mmu-miR-181a-5p, mmu-miR-185-5p, mmu-miR-19b-3p, mmu-miR-206-3p, mmu-miR-223-3p, mmu-miR-24-3p, mmu-miR-26a-5p, mmu-miR-290a-5p, mmu-miR-292a-5p, mmu-miR-297a-5p, mmu-miR-298-5p, mmu-miR-301b-3p, mmu-miR-3062-5p, mmu-miR-3065-5p, mmu-miR-324-3p, mmu-miR-329-3p,
mmu-miR-339-5p, mmu-miR-340-5p, mmu-miR-342-3p, mmu-miR-344d-3p, mmu-miR-344e-3p, mmu-miR-3473a, mmu-miR-3572-3p, mmu-miR-362-3p, mmu-miR-362-5p, mmu-miR-377-3p, mmu-miR-410-3p, mmu-miR-425-5p, mmu-miR-466a-5p, mmu-miR-466d-5p, mmu-miR-466e-5p, mmu-miR-466f-3p, mmu-miR-466h-5p, mmu-miR-466i-3p, mmu-miR-466i-5p, mmu-miR-466j, mmu-miR-466k, mmu-miR-466l-3p, mmu-miR-466l-5p, mmu-miR-466m-3p, mmu-miR-466m-5p,
mmu-miR-466n-5p, mmu-miR-466o-3p, mmu-miR-466p-5p, mmu-miR-467f, mmu-miR-495-3p, mmu-miR-5098, mmu-miR-669f-3p, mmu-miR-669m-5p, mmu-miR-706, mmu-miR-709, mmu-miR-7b-5p, mmu-miR-882
